Organism: Candida albicans SC5314
Source: Gene Ontology annotations
Aspect: biological process
Evidence codes: IEA electronic annotation

Genes annotated directly (2):
- DAL4 (allantoin permease): acts upstream of or within, IEA
- FUR4 (uracil permease): acts upstream of or within, IEA

GO term: uracil import across plasma membrane
The directed movement of uracil from outside of a cell, across the plasma membrane and into the cytosol.
Identifier: GO:0098721
Synonyms: uracil import into cell
Parent terms: is a import across plasma membrane; is a uracil transmembrane transport
